# cell stress response variant

Organism: Caenorhabditis elegans
Source: WormBase phenotype annotations

Variations in the activity of a cell (in terms of movement, secretion, enzyme production, gene expression, etc.) as a result of a stimulus indicating the organism is under stress, compared to control. The stress is usually, but not necessarily, exogenous (e.g. temperature, humidity, ionizing radiation).

Genes whose perturbation gives this phenotype (27):
- 21ur-15583 (ncRNA): (allele) WBPaper00032031
- brc-1 (Breast cancer type 1 susceptibility protein homolog;RING-type E3 ubiquitin transferase BRCA1): (RNAi) WBPaper00006342
- brd-1 (BRCA1-associated RING domain protein 1): (RNAi) WBPaper00006342
- clk-6: (allele) WBPaper00036073
- elt-3 (Transcription factor elt-3): (allele) WBPaper00032031
- K04C2.t3 (tRNA-Lys): (RNAi) WBPaper00006342
- K08A8.4 (ncRNA): (allele) WBPaper00031666
- K08A8.8 (ncRNA): (allele) WBPaper00031666
- mek-1 (Dual specificity mitogen-activated protein kinase kinase mek-1): (allele) WBPaper00031666
- nipi-3 (Protein nipi-3): (allele) WBPaper00031666
- nsy-1 (Mitogen-activated protein kinase kinase kinase nsy-1;mitogen-activated protein kinase kinase kinase): (allele) WBPaper00031666
- pmk-1 (Mitogen-activated protein kinase pmk-1): (allele) WBPaper00032031
- rad-51 (DNA repair protein RAD51 homolog): (RNAi) WBPaper00006342
- rad-54.B (DNA repair and recombination protein RAD54-like): (RNAi) WBPaper00006342
- rad-54.L (DNA repair and recombination protein RAD54-like): (RNAi) WBPaper00006342
- sek-1 (Dual specificity mitogen-activated protein kinase kinase sek-1): (allele) WBPaper00031666
- ser-5 (G-protein coupled receptors family 1 profile domain-containing protein): (allele) WBPaper00048926
- snf-12 (Sodium-dependent transporter snf-12): (allele) WBPaper00031666
- snt-1 (C2 domain-containing protein;Synaptotagmin-1): (allele) WBPaper00048926
- T19A6.1 (PQ-loop repeat-containing protein 1): (allele) WBPaper00048926
- tir-1 (ADP-ribosyl cyclase/cyclic ADP-ribose hydrolase;NAD(+) hydrolase tir-1;Sterile alpha and TIR motif-containing protein 1): (allele) WBPaper00032031
- tpa-1 (Protein kinase C-like 1): (allele) WBPaper00031666
- tph-1 (Biopterin-dependent aromatic amino acid hydroxylase family profile domain-containing protein): (allele) WBPaper00048926
- ubc-9 (SUMO-conjugating enzyme UBC9): (RNAi) WBPaper00006342
- unc-26 (Synaptojanin): (allele) WBPaper00048926
- wdr-23 (DDB1- and CUL4-associated factor 11 homolog): (allele) WBPaper00032980; (RNAi) WBPaper00032980
- ZK1290.18 (ncRNA): (allele) WBPaper00048926

Further genes annotated to more specific terms (244):
vit-6 atp-3 algn-7 sel-2 gld-1 fcd-2 fnci-1 akt-1 paqr-3 gst-23 wrn-1 vit-2 hsp-75 ced-9 eel-1 rle-1 Y76B12C.6 hrg-13 xpb-1 vit-5 plc-3 dnj-7 dcar-1 rgs-2 rcq-5
ced-4 prx-3 tyr-2 atfs-1 tba-2 mrpl-47 stt-3 wwp-1 hyl-1 tyr-3 rnf-121 exo-1 pro-2 R53.4 uncp-18 inx-5 tbb-2 blmp-1 uba-5 chk-2 sta-2 C06A1.9 C30F12.2 smut-1 Y32F6B.5
ostb-1 R13H8.3 rip-1 mdt-15 algn-14 cey-3 21ur-7395 cox-5B nth-1 T22C1.1 pek-1 set-2 agr-1 utp-20 mocs-1 gid-7 dpy-11 pkc-3 abl-1 let-756 F45H10.2 nuo-2 hut-1 F13G3.7 egl-1
dpm-1 mrt-2 sws-1 jamp-1 phb-2 tiar-1 rpm-1 pifk-1B cox-7C clk-2 xpd-1 smg-4 dyn-1 rack-1 prmt-5 pdi-2 cdkr-3 cyc-1 gen-1 F26E4.14 21ur-466 xpg-1 K12H4.6 hsp-6 alkb-1
sup-37 algn-13 xpc-1 drh-3 fath-1 spg-7 pals-14 egl-9 nduf-7 paqr-1 C29E4.12 jmjd-1.1 mrg-1 sel-1 ykt-6 dad-1 atl-1 polq-1 gpa-12 nobh-1 21ur-491 cbp-1 rpl-36 ire-1 mks-6
mpk-1 C29E4.10 apy-1 phg-1 sdhb-1 ubh-3 spo-11 vpr-1 txt-6 Y61A9LA.10 msh-5 rtcb-1 kri-1 car-1 ero-1 C32D5.11 chk-1 cnx-1 gcn-1 vps-13D rab-5 algn-5 21ur-8062 tba-4 ced-13
der-2 ing-3 rpa-1 prx-12 smg-6 rpoa-2 cox-4 ina-1 R13H8.5 algn-2 sgk-1 vit-4 xpf-1 vit-1 ung-1 mogs-1 hus-1 crp-1 isp-1 Y95D11A.3 icd-1 lonp-1 gex-5 abcf-3 hrdl-1
pdi-6 C07H6.10 R04F11.5 crt-1 lig-4 skn-1 cgh-1 gla-3 lin-13 ulp-3 ufd-2 fat-6 ndub-7 R13H8.6 Y95D11A.1 akap-17A 21ur-8262 tank-1 sams-1 daf-16 vhl-1 sphk-1 W04D2.4 ccnk-1 manf-1
pdk-1 cdc-48.1 cep-1 ama-1 algn-11 hsp-60 rme-2 ubh-2 ints-6 haps-1 atm-1 eat-2 exos-3 xpa-1 paqr-2 tol-1 nola-3 nhr-49 gon-1 lagr-1 metl-5 bgnt-1.8 xbp-1 akt-2 nhl-1
frh-1 fncm-1 sex-1 daf-2 odr-8 T09A5.5 sel-8 garr-1 fem-3 R13H8.4 tbb-1 cup-2 smg-1 ced-3 C25A1.16 cdc-48.2 csb-1 helq-1 pcyt-1

Identifier: WBPhenotype:0000142
Parent terms: is a organism stress response variant; is a cell homeostasis metabolism variant
Child terms with annotated genes: cellular oxidative stress response variant (5); cell UV response variant (26); pathogen induced cell death increased (1); DNA damage response variant (23); DNA damage checkpoint variant (9); cell ionizing radiation response variant (88); ER stress response variant (32); unfolded protein accumulation (5); unfolded protein response variant (89); cellular osmotic stress response variant (3); response to injury variant (12); mitochondrial stress response variant (2)
